Organism: Mus musculus
Source: Gene Ontology annotations
Aspect: molecular function
Evidence codes: IBA biological aspect of ancestor

Genes annotated directly (1):
- Rrp8 (ribosomal RNA processing 8): enables, IBA

GO term: rRNA (adenine-N1-)-methyltransferase activity
Catalysis of the reaction: S-adenosyl-L-methionine + adenine(645) in 25S rRNA = S-adenosyl-L-homocysteine + N(1)-methyladenine(645) in 25S rRNA.
Identifier: GO:0106142
Parent terms: is a rRNA (adenine) methyltransferase activity
